Disease: Hajdu-Cheney syndrome
Species: Xenopus tropicalis
Database: Alliance of Genome Resources disease annotations
Description: A bone disease characterized by short stature, coarse and dysmorphic facies, bowing of the long bones, and vertebral anomalies that has material basis in heterozygous mutation in the NOTCH2 gene on chromosome 1p12.
Identifier: DOID:2736
Synonyms: acroosteolysis with osteoporosis and changes in skull and mandible; arthrodentoosteodysplasia; arthrodentoosteodysplasias; Cheney syndrome; HJCYS; multicentric osteolyses
Parent terms: is a autosomal dominant disease; is a syndrome; is a Acro-Osteolysis; is a Musculoskeletal Abnormalities
Evidence codes: IEA electronic annotation

Associated genes (1):
- notch2 (notch 2): implicated via orthology, IEA based on NOTCH2 (Hsa), Notch2 (Mmu)
